PRRX1 (paired related homeobox 1)
Homo sapiens, ChEA3 tissue library, lung

Content: genes co-expressed with the factor in samples of this tissue

Co-expressed genes (300):
DDR2, FBN1, LTBP1, MMP2, MXRA8, MMP14, CLMP, PDGFRA, FAP, COL16A1, CCDC80, LAMA4, ANGPTL2, PCOLCE, TMEM119, ZCCHC24, DSEL, TMEM35A, TWSG1, HGF, HTRA1, ADGRA2, ATP8B2, LOXL1, MOXD1,
EFEMP2, POSTN, CSDC2, PARVA, EMILIN1, MRC2, LRRC15, COL6A3, P3H3, PDGFRB, SNAI2, COL1A2, ADAMTS2, C1R, FBLN5, TCEAL7, ZBTB47, RAB23, DKK3, PCDHGB7, SH3PXD2A, COL6A2, ANXA6, SEC31A, COL3A1,
THBS2, SGCD, GPSM1, SMPDL3A, CALD1, COL15A1, SERPINF1, ARHGEF40, PCDHGC3, MYLK, FAM114A1, PLPP3, SGIP1, PCDHGC5, SSC5D, TIMP2, ECM1, ADAM33, PKD2, C1S, FNDC3A, DCN, ADAMTSL1, COL12A1, VEGFC,
LRP1, LTBP2, TBX5, RECK, FAM180A, GPR176, ANTXR1, ZMAT3, HS6ST1, ANTXR2, ATP2B4, RGMB, TAGLN, SULF1, SVEP1, TRAM2, GNB4, SEPTIN11, GPX8, GLT8D2, DACT1, CTSK, CTTNBP2, CTHRC1, CXCL12,
PRKG1, CPED1, TBX2, STAT2, B3GNT9, CLIC4, TMEM47, ADAM12, CNRIP1, FGFR1, PCDH18, PDE5A, FBLN1, MRAS, TMTC1, MAP4, PODN, EVA1B, AEBP1, SLC2A10, FBXL7, SNCAIP, BACE1, MXRA5, WNT5B,
ITGBL1, TNFRSF19, FN1, OLFML3, NES, CD248, ARMCX2, CORO2B, GALNT5, LPAR1, AK5, SMPD1, MICAL2, PCDHGA7, TPM4, MAP1A, FSTL1, FRMD6, HSPB2, OLFML2B, KDELR3, SRPX, PSG5, EVC, CEP170,
TCF12, IRAG1, PLEKHA4, ITGA5, RBFOX2, HIC1, SPARC, ADAMTS1, COL13A1, MARVELD1, SNX18, FST, TSHZ3, OSR1, COL5A1, RTL8C, COL14A1, FKBP7, NAV1, TRAK2, PAMR1, BGN, CSPG4, PDZRN3, LAMA2,
PCDHGA9, SYDE1, NID2, PCDHGB4, CYGB, TWIST2, SACS, PALM2AKAP2, TMEM200A, DOK5, HOXB3, BNC2, MXRA7, HTRA3, COL5A3, WNT5A, SCARF2, FBLN2, CHN1, NID1, LRRC17, EOGT, MAGED4B, ALDH1L2, ZHX3,
SPON2, PRSS12, TCF21, FKBP10, RASSF8, ADH5, RFX8, INSYN2B, ARSB, P3H1, IL1R1, HEPH, CACNA1C, BDKRB2, SMTN, ANK2, PCDHGB3, SLC39A13, SH3PXD2B, CNN3, CERCAM, COL8A1, F10, CLIP3, MFGE8,
SEC24D, LUM, HSPB6, GREM1, SLC8A1, QSOX1, CCDC50, MRGPRF, FOXF2, LRCH2, NBL1, SFRP2, COPZ2, EXT1, TMEM263, PAM, PRKG2, SCARA3, DIP2C, XYLT1, PCDHGA4, KIRREL1, SSPN, TMX3, WLS,
MCC, MASP1, HCFC2, RRBP1, ANO10, SNX19, HAS2, P4HA2, AOX1, STXBP5, NFIX, DNAJB5, COL6A1, DRP2, FILIP1L, ARMCX1, SGCB, CDH11, GDF5, EHD2, CPXM2, KANK2, MYL9, FOXL1, PRPH2,
NRP1, SH3RF3, PGM5P4, FERMT2, VSTM4, ISLR, ADD1, FAM20C, CILP, NPR2, PCDHGB5, FKBP9, DIRAS3, HSPB7, PXDN, THY1, EIF2AK4, PCDHGA12, CAVIN1, TPST1, EEA1, EDNRA, CRISPLD2, PEA15, ATP6V0CP3
